GO term: inositol-3,4,5,6-tetrakisphosphate 1-kinase activity
Species: Xenopus tropicalis
Database: Gene Ontology annotations
Description: Catalysis of the reaction: 1D-myo-inositol 3,4,5,6-tetrakisphosphate + ATP = 1D-myo-inositol 1,3,4,5,6-pentakisphosphate + ADP + H+.
Identifier: GO:0047325
Synonyms: inositol 3,4,5,6-tetrakisphosphate 1-kinase activity
Parent terms: is a inositol tetrakisphosphate kinase activity
Aspect: molecular function
Evidence codes: IBA biological aspect of ancestor; IEA electronic annotation

Genes annotated directly (2):
- itpk1 (inositol-tetrakisphosphate 1-kinase): enables, IEA; IBA
- XB5961849 (provisional ortholog of inositol-tetrakisphosphate 1-kinase): enables, IEA; IBA
